Organism: Homo sapiens
Source: Enrichr library DepMap CRISPR GeneDependency CellLines 2023
Set type: genes whose CRISPR knockout reduces the fitness of a cancer cell line
Resource: https://depmap.org/

Genes (387):
BAZ1B, CTAGE9, CTDNEP1, ANKRD11, SSBP3, STUB1, AGO1, ADAT3, RBIS, CNOT9, NSMCE2, TUBE1, VPS29, HRAS, UBALD1, TM2D2, INS, COMMD2, SLC33A1, RSRC2, DDX31, TNNT2, KNTC1, H1-2, MIX23,
NCOA4, LARP1, CCND3, OGA, POLR1G, QRICH1, ATP13A1, ELMO2, PTBP1, FURIN, TEDC2, ZSCAN10, ABHD17A, GET1, UBE2G2, RASA4, OR6C6, ENO1, BRAP, TADA2A, DAXX, COPS9, ZSWIM8, SDHAF2, CYFIP1,
KCTD10, MEN1, EIPR1, HAPLN2, CCDC106, TMCO6, FAAP100, INTS15, LEMD3, KIF14, LCE1B, EPOP, SHOC2, YJEFN3, PTGES3, CD44, CADM4, OR2T2, APEX2, ZNHIT1, BRAT1, PDCL3, FERMT2, IFITM2, ATP23,
PDGFRA, CHTF8, LSM12, GMNN, MED7, AAAS, WASHC4, GET4, ZNF236, NUDT16L1, LENG1, ORC3, MUS81, FAM174C, INPP5K, TFAP4, DOCK7, TMEM167A, PAQR4, PTK2, MCMBP, CKAP2, MYL6, CSH2, TWF1,
CPD, ZBTB7A, UFM1, ARMC6, CNN2, MYCBP, AGO3, MON2, MSN, TNFRSF12A, EGLN1, PTTG1, FAM120A, TKT, VPS52, DPM1, RANBP1, GCN1, TLCD1, PDGFRB, PNKP, JUN, KRTAP10-9, ICE2, HSF1,
EIF4H, PAXIP1, SOS1, SOX10, NDUFA13, UBA5, PAK2, GOLGA6D, C16orf90, ATP2C1, SLC35B2, CACNB3, C17orf58, THAP5, FAM91A1, EXT2, CUL2, TBL1XR1, HJV, TIPRL, IDH3A, NFKBIE, GDF1, POLE3, DICER1,
TSEN34, ARHGEF5, SFTA2, CNOT11, ZRANB2, TGFBRAP1, EIF3L, CRAMP1, MKRN1, LMNA, NKAPD1, HCFC1R1, G6PD, WDR89, RILP, KLF16, LUC7L2, CCDC9, VPS54, PPHLN1, NSUN5, ARL8B, ZNF622, PFDN4, WDR26,
ARMC10, GATAD2A, ZNF511, POC1A, BICDL2, SLX9, MT2A, SURF4, IER3IP1, ALG9, RHBDF1, VCL, SAFB, OR8A1, GPI, TIPARP, SPG21, TSLIG3B, COMMD3, MAP1LC3B, GPATCH1, B4GALT3, FUBP1, TRIM43, CENPP,
SPATA31A7, RRAGA, UCHL5, SMS, CHAD, CD2BP2, BBLN, RTRAF, EXT1, SEPHS1, KMT2A, SAR1A, WWTR1, RPP25L, SAMD4B, NCKAP1, PRDX2, MDM2, KDSR, MSL1, MPDU1, DOLPP1, ZNF417, CRK, GOLGA8N,
ZNRD2, KATNB1, NR2C2AP, DPM2, PHF12, VPS53, JAG1, SMPD4, FANCM, CRIPT, MT1G, CHMP1A, AMY2A, VTI1B, TOMM70, OR4C46, VMA21, CA5A, ZNF273, BAP1, ZNF91, NFE2L3, INTS14, TSLIG2, CACYBP,
HAPSTR1, PDCD6IP, EIF5AL1, EMC1, NUP35, UFL1, ACTR5, AGAP9, FAAP24, C3orf38, GOLT1B, DPM3, TNPO1, ASNS, COP1, AQP7, VPS4A, GAB1, MMGT1, RGP1, COMT, POLQ, CLDN6, DHX35, DSCC1,
MXRA7, TAF1D, RAB18, CDK6, ARMC5, TBC1D20, TUBD1, LDB1, CDIN1, FOSL1, RAB1A, TPRKB, MORC2, RAB7A, PSME3, SOX9, ACHE, RBSN, FAAP20, ARHGAP29, PDZK1, EEFSEC, CIT, KIFBP, PTPN20,
THOC6, OR10A4, USE1, HSD17B12, METTL15, PPM1D, NFRKB, POU5F1, TRAPPC2L, HEATR3, RNF123, YEATS2, WDR4, ALG6, METTL1, SLC2A1, RSAD1, GATA6, PSTK, KIF18B, PDCD5, PRKRIP1, KIAA1143, CAMLG, MEMO1,
DDX1, MRE11, ODR4, DOLK, CBFB, GJA3, PKN2, UBB, ENDOG, SEPSECS, HNRNPA1, SCAF1, SERP1, LSM14A, VPS45, C19orf25, ALG8, OST4, KRAS, ZW10, SETDB1, HSPA13, NACA2, CEPT1, SCNM1,
ATXN7L3, WASHC3, ILK, NSMCE4A, H2BC3, NME2, SLC25A10, OR1E2, RAF1, ANKRD52, FBXL6, TECR, KDM8, SREK1, MDM4, TEPSIN, RAB35, C1D, UBIAD1, GPC2, ISYNA1, POM121, AASDHPPT, XRCC4, WASHC5,
GOLGA8R, WDR73, CCDC137, ATXN10, UBE2V1, MTA2, LAMTOR4, SREBF1, MET, FAM50A, AIFM1, ITGAV

Gene set: U343
